# positive regulation of coagulation

Organism: Gallus gallus
Source: Gene Ontology annotations
Aspect: biological process
Evidence codes: IBA biological aspect of ancestor; IEA electronic annotation

Any process that activates or increases the frequency, rate or extent of coagulation.

Genes annotated directly (2):
- ANGPT2 (angiopoietin 2): involved in, IEA
- SERPINF2 (serpin family F member 2): involved in, IBA

Further genes annotated to more specific terms (10):
ANO6 CD36 EMILIN2 F2 F3 HPSE HRG NFE2L2 ST3GAL4 THBS1

Identifier: GO:0050820
Synonyms: positive regulation of clotting; up regulation of coagulation; up-regulation of coagulation; upregulation of coagulation
Parent terms: is a regulation of coagulation; is a positive regulation of multicellular organismal process
Regulates: positively regulates coagulation
Child terms with annotated genes: positive regulation of blood coagulation (11)
